thermotolerance increased WBPhenotype:0000295
Caenorhabditis elegans, WormEnrichr library Phenotypes WormBase 2018

Set type: genes associated with a phenotype

Genes (25):
egl-18, sdz-28, ddl-2, asps-1, daf-2, daf-18, icd-2, hsb-1, fbxb-22, daf-7, icd-1, daf-41, pptr-1, hif-1, mir-34, egl-9, eif-2Bdelta, cku-70, sam-4, ddl-1, trx-2, pals-22, phb-2, phb-1, age-1
